Organism: Gallus gallus
Source: Gene Ontology annotations
Aspect: biological process
Evidence codes: IBA biological aspect of ancestor; IDA direct assay; IEA electronic annotation; IMP mutant phenotype; ISS sequence or structural similarity

Genes annotated directly (9):
- IGF2BP1 (insulin like growth factor 2 mRNA binding protein 1): involved in, IMP PMID:16306994
- LRRC7 (leucine rich repeat containing 7): involved in, IBA
- NTRK1 (neurotrophic receptor tyrosine kinase 1): involved in, IEA; ISS
- NTRK2 (neurotrophic receptor tyrosine kinase 2): involved in, IEA; ISS
- RAPGEF1 (Rap guanine nucleotide exchange factor 1): involved in, IBA
- SCARF1 (scavenger receptor class F member 1): involved in, IBA; IEA
- STMN2 (stathmin 2): involved in, ISS; IEA
- TWF2 (twinfilin actin binding protein 2): involved in, IBA; IEA
- TXLNB (taxilin beta): involved in, IDA PMID:10708594

Genes annotated directly: involved in, IEA (26):
SETX, ITGA6, DAB2IP, ARF6, PLXNB2, CDC50A, RET, APBB1, ABL2, EPHA3, ZNF804A, TOX, PTK2B, RELN, CBFA2T2, PLPPR5, A0A8V0XIK0, NCKIPSD, PRKD1, TNN, EP300, PRKCI, PTK7, FES, CAMK1,
ALKAL2

Further genes annotated to more specific terms (11):
DBN1, CAPRIN2, ATOH7, CNTF, COBL, PACSIN1, BMP5, BMP7, CUX2, ALK, PAFAH1B1

GO term: positive regulation of neuron projection development
Any process that increases the rate, frequency or extent of neuron projection development. Neuron projection development is the process whose specific outcome is the progression of a neuron projection over time, from its formation to the mature structure. A neuron projection is any process extending from a neural cell, such as axons or dendrites (collectively called neurites).
Identifier: GO:0010976
Parent terms: is a regulation of neuron projection development; is a positive regulation of cell projection organization
Regulates: positively regulates neuron projection development
Child terms with annotated genes: positive regulation of dendritic spine morphogenesis (5); positive regulation of neuron projection regeneration (2); positive regulation of dendrite development (6); positive regulation of axon guidance (1)
